Organism: Canis lupus familiaris
Source: Gene Ontology annotations
Aspect: molecular function
Evidence codes: IBA biological aspect of ancestor; IEA electronic annotation

Genes annotated directly (4):
- GPR3: enables, IBA
- GPR6: enables, IBA; IEA
- S1PR1: enables, IEA; IBA
- S1PR2: enables, IEA; IBA

Genes annotated directly: enables, IEA (5):
S1PR3, S1PR4, S1PR5, SPHK1, SPHK2

GO term: sphingosine-1-phosphate receptor activity
Combining with the sphingolipid sphingosine-1-phosphate (S1P), and transmitting the signal across the membrane by activating an associated G-protein.
Identifier: GO:0038036
Synonyms: S1P receptor activity
Parent terms: is a bioactive lipid receptor activity
